Disease: Chromosome Breakage
Species: Rattus norvegicus
Database: Rat Genome Database disease ontology annotations
Description: A type of chromosomal aberration involving DNA BREAKS. Chromosome breakage can result in CHROMOSOMAL TRANSLOCATION; CHROMOSOME INVERSION; or SEQUENCE DELETION.
Identifier: DOID:9004203
Synonyms: Chromosomal Break; Chromosomal Breakage; Chromosomal Breakages; Chromosomal Breaks; Chromosome Break; Chromosome Breakages
Parent terms: is a Chromosome Aberrations
Child terms with annotated genes: Warsaw breakage syndrome (1); Lung Damage, Immunodeficiency and Chromosome Breakage Syndrome (1); Thrombocytopenia 2 (2)
Evidence codes: ISO sequence orthology

Genes annotated directly (17):
- Gstm1 (glutathione S-transferase mu 1): ISO from CTD PMID:27406225
- Cat (catalase): ISO from CTD PMID:25172298
- Cd40lg (CD40 ligand): ISO from CTD PMID:27634759
- F10 (coagulation factor X): ISO from ClinVar PMID:12028042
- Suv39h1-ps1 (SUV39H1 histone lysine methyltransferase, pseudogene 1): ISO from CTD PMID:29391238
- Brca1 (BRCA1, DNA repair associated): ISO from CTD PMID:15894690
- Ddx11 (DEAD/H-box helicase 11): ISO from CTD PMID:25561740
- Kras (KRAS proto-oncogene, GTPase): ISO from ClinVar PMID:20147967
- Nfe2l2 (NFE2 like bZIP transcription factor 2): ISO from CTD PMID:27774770
- Nipbl (NIPBL, cohesin loading factor): ISO from CTD PMID:35435490
- Suv39h1 (SUV39H1 histone lysine methyltransferase): ISO from CTD PMID:29391238
- Myc (MYC proto-oncogene, bHLH transcription factor): ISO from CTD PMID:25933419
- H2ax (H2A.X variant histone): ISO from CTD PMID:26231820
- Dffb (DNA fragmentation factor subunit beta): ISO from CTD PMID:31401084
- Ehmt2 (euchromatic histone lysine methyltransferase 2): ISO from CTD PMID:29391238
- Ezh2 (enhancer of zeste 2 polycomb repressive complex 2 subunit): ISO from CTD PMID:29391238
- Il4 (interleukin 4): ISO from CTD PMID:27634759

Further genes annotated to more specific terms (3):
Ankrd26, Mastl, Nsmce3
